response to xenobiotic stimulus (GO:0009410)
Rattus norvegicus, miEAA, GO Annotations indirect mature

microRNAs (74):
rno-let-7a-5p rno-let-7d-5p rno-let-7e-5p rno-miR-1-3p rno-miR-103-3p rno-miR-107-3p rno-miR-10b-5p rno-miR-124-3p rno-miR-125a-5p rno-miR-132-3p rno-miR-133a-3p rno-miR-133a-5p rno-miR-134-5p rno-miR-139-5p rno-miR-141-3p rno-miR-144-3p rno-miR-145-5p rno-miR-146a-5p rno-miR-155-5p rno-miR-15b-5p rno-miR-16-5p rno-miR-17-5p rno-miR-181a-5p rno-miR-181d-3p rno-miR-18a-5p
rno-miR-190a-5p rno-miR-192-5p rno-miR-199a-5p rno-miR-19b-3p rno-miR-200a-3p rno-miR-203a-3p rno-miR-206-3p rno-miR-208a-3p rno-miR-20a-5p rno-miR-21-3p rno-miR-21-5p rno-miR-210-3p rno-miR-212-3p rno-miR-216a-5p rno-miR-221-3p rno-miR-221-5p rno-miR-222-3p rno-miR-23a-3p rno-miR-26a-5p rno-miR-26b-5p rno-miR-27a-5p rno-miR-27b-3p rno-miR-290 rno-miR-292-5p rno-miR-29a-3p
rno-miR-29b-1-5p rno-miR-29b-3p rno-miR-30a-5p rno-miR-30b-5p rno-miR-30c-1-3p rno-miR-30c-5p rno-miR-322-5p rno-miR-335 rno-miR-338-3p rno-miR-34a-5p rno-miR-351-5p rno-miR-376b-5p rno-miR-378a-3p rno-miR-383-5p rno-miR-423-3p rno-miR-433-3p rno-miR-494-3p rno-miR-500-3p rno-miR-664-3p rno-miR-92a-3p rno-miR-93-5p rno-miR-98-5p rno-miR-9a-3p rno-miR-9a-5p
